# Abnormal Macrophage Activation Involved In Immune Response MP:0011075

Organism: Mus musculus
Source: Enrichr library MGI Mammalian Phenotype Level 4 2024
Set type: genes associated with a phenotype
Resource: http://www.informatics.jax.org/

Genes (12):
Dusp2, Ptgdr, Tnfaip8l2, Ddit3, Il4ra, Prf1, Ifih1, Il18bp, Npffr2, Mmp25, Dusp11, Jmjd6
